Organism: Saccharomyces cerevisiae S288C
Source: Saccharomyces Genome Database phenotype annotations

Genes whose perturbation gives this phenotype (17):
- BAT1 (branched-chain-amino-acid transaminase BAT1): reduction of function, classical genetics PMID:32776205
- CDC25 (Ras family guanine nucleotide exchange factor CDC25): conditional, classical genetics, restrictive temperature (37°C) | high glucose (50mM) PMID:8757740
- CLN3 (cyclin CLN3): null, classical genetics, delayed fermentation progression and lower peak fermentation rate in sake yeast; measured volume of  PMID:21906996; activation, homozygous diploid, decreased peak fermentation rate; measured volume of evolved CO2 PMID:21906996
- CYS4 (cystathionine beta-synthase CYS4): null, classical genetics PMID:18192430
- HOM2 (aspartate-semialdehyde dehydrogenase): null, classical genetics PMID:18192430
- HOM6 (homoserine dehydrogenase): null, classical genetics PMID:18192430
- HSP26 (chaperone protein HSP26): null, classical genetics PMID:22835029
- HXK2 (hexokinase 2): null, classical genetics PMID:33022992
- LTE1 (mitotic regulator LTE1): null, classical genetics, reduced temperature (13°C) PMID:22835029; overexpression, classical genetics, permissive temperature (25°C) PMID:22835029; overexpression, classical genetics, reduced temperature (13°C) PMID:22835029
- MSN2 (stress-responsive transcriptional activator MSN2): reduction of function, classical genetics PMID:31087774
- MSN4 (stress-responsive transcriptional activator MSN4): reduction of function, classical genetics PMID:30507007
- PDP3 (Pdp3p): null, classical genetics PMID:28903324; reduction of function, classical genetics PMID:28903324
- PSY4 (Psy4p): null, classical genetics PMID:18192430
- RPL2B (60S ribosomal protein uL2 RPL2B): overexpression, classical genetics, permissive temperature (25°C) PMID:22835029; overexpression, classical genetics, reduced temperature (13°C) PMID:22835029
- SIT4 (type 2A-related serine/threonine-protein phosphatase SIT4): null, classical genetics PMID:18192430
- SWI6 (transcriptional regulator SWI6): null, classical genetics, decreased peak fermentation rate in sake yeast; measured volume of evolved CO2 PMID:21906996
- TIP1 (putative lipase): null, classical genetics, reduced temperature (13°C) PMID:22835029

Further genes annotated to more specific terms (2):
- REG1 (protein phosphatase regulator REG1)
- TOR2 (phosphatidylinositol kinase-related protein kinase TOR2)

Phenotype: fermentative metabolism: decreased rate
Growth with energy derived from fermentation; growth on a fermentable carbon source such as glucose.
Child terms with annotated genes: fermentative metabolism: decreased rate (galactose) (1); fermentative metabolism: decreased rate (glucose) (2); fermentative metabolism: decreased rate (fructose) (1)
